abnormal thymus size
Mus musculus, Mouse Genome Informatics, Mammalian Phenotype annotations of single-gene genotypes

deviation from the normal size of the thymus

Identifier: MP:0002364
Parent terms: is a abnormal thymus morphology; is a abnormal lymph organ size
Child terms with annotated genes: small thymus (313); enlarged thymus (278); abnormal thymus weight (57)
Further genes annotated only to more specific terms: 572

Genes whose perturbation gives this phenotype (4):
- Cbl (Cbl proto-oncogene): Cbl<tm2Wlan>/Cbl<tm2Wlan> PMID:16211006; Cbl<tm1Ddlb>/Cbl<tm2Wlan> PMID:16211006
- Cdkn2c (cyclin dependent kinase inhibitor 2C): Cdkn2c<tm1Yxi>/Cdkn2c<tm1Yxi> PMID:9744866
- Fos (Fos proto-oncogene, AP-1 transcription factor subunit): Fos<tm1Wag>/Fos<tm1Wag> PMID:1465144
- Nfkb2 (nuclear factor of kappa light polypeptide gene enhancer in B cells 2, p49/p100): Nfkb2<Lym1>/Nfkb2<Lym1> PMID:18025196
